Organism: Homo sapiens
Source: Harmonizome dataset Pathway Commons Protein-Protein Interactions
Set type: interacting protein
Association: protein-protein associations from low-throughput or high-throughput protein-protein interaction data
Measurement: association by data aggregation

Genes (3124):
A1CF, AAK1, AAMP, AARD, AARS1, ABAT, ABCC5, ABCD3, ABCE1, ABCF1, ABCF3, ABI1, ABL1, ABLIM1, ABLIM3, ABT1, ACAA1, ACACA, ACACB, ACAD11, ACAD9, ACADM, ACAT1, ACIN1, ACLY,
ACO2, ACOT8, ACOT9, ACOX1, ACP1, ACSL1, ACSL3, ACSL4, ACSM2B, ACSM3, ACTA1, ACTA2, ACTB, ACTBL2, ACTC1, ACTG1, ACTG2, ACTL6A, ACTN1, ACTN3, ACTN4, ACTR1A, ACTR2, ACTR3, ADAMTSL4,
ADD1, ADD3, ADNP, ADRM1, AFDN, AFG2A, AFG2B, AFG3L2, AGBL1, AGK, AGL, AGO1, AGO2, AGO3, AGO4, AGPS, AGRN, AHCY, AHNAK, AHSA1, AICDA, AIFM1, AIMP1, AIMP2, AIPL1,
AIRE, AK2, AKAP1, AKAP11, AKAP5, AKAP7, AKAP8, AKAP8L, AKAP9, AKR7A2, AKT1, AKT1S1, ALB, ALDH18A1, ALDH1B1, ALDH2, ALDH3A2, ALDH9A1, ALDOA, ALDOB, ALDOC, ALKBH2, ALKBH5, ALKBH7, ALYREF,
AMOTL2, AMPD1, AMT, ANAPC1, ANAPC2, ANAPC5, ANAPC7, ANGPT2, ANK2, ANKAR, ANKFY1, ANKHD1, ANKRD17, ANKRD30B, ANLN, ANO5, ANP32A, ANP32B, ANXA1, ANXA11, ANXA2, ANXA4, ANXA6, ANXA7, AP1B1,
AP1G1, AP1M1, AP1M2, AP1S1, AP1S2, AP1S3, AP2A1, AP2A2, AP2B1, AP2M1, AP2S1, AP3B1, AP3B2, AP3D1, AP3S1, AP4B1, AP4E1, APBB1, APBB1IP, APEX1, API5, APLP1, APMAP, APOB, APOBEC3B,
APOBEC3C, APOE, APP, APRT, APTX, AQR, ARAF, ARAP1, ARCN1, ARF1, ARF4, ARF5, ARFGEF1, ARFGEF2, ARFIP1, ARG1, ARGLU1, ARHGAP1, ARHGAP17, ARHGAP21, ARHGAP32, ARHGEF1, ARHGEF11, ARHGEF12, ARHGEF2,
ARHGEF6, ARID1A, ARID3A, ARID3B, ARL1, ARL2, ARL8B, ARMC10, ARMC8, ARNT, ARPC1A, ARPC2, ARPC3, ARPC4, ARPC5, ARPC5L, ARR3, ARRB1, ARRB2, ARSB, ASAH1, ASB2, ASCC2, ASCC3, ASF1A,
ASF1B, ASH2L, ASNS, ASPH, ASPM, ATAD3A, ATAD3B, ATAD3C, ATF2, ATG16L1, ATG2A, ATG3, ATG4A, ATG4B, ATG7, ATIC, ATM, ATP12A, ATP13A2, ATP1A1, ATP1A2, ATP1B3, ATP2A2, ATP2B4, ATP5F1A,
ATP5F1B, ATP5F1C, ATP5F1D, ATP5ME, ATP5MF, ATP5MG, ATP5PB, ATP5PD, ATP5PO, ATP6V1G2, ATP9A, ATR, ATRX, ATXN1, ATXN10, ATXN2L, AUH, AUP1, AURKA, AURKB, AZGP1, AZI2, AZU1, B3GNT1, BABAM1,
BACH2, BAD, BAG1, BAG2, BAG3, BAG4, BAG5, BAG6, BAIAP2, BAIAP2L1, BANF1, BAZ1A, BCAP31, BCAR1, BCAR3, BCAS2, BCKDHA, BCL2L2-PABPN1, BCL7C, BCLAF1, BCOR, BCR, BEND5, BICD1, BID,
BLM, BLOC1S1, BLVRB, BMP2K, BMS1, BOLA2, BPIFC, BPNT1, BRAF, BRCA1, BRD2, BRD4, BRD7, BRD8, BRI3BP, BRIX1, BRMS1, BSN, BTAF1, BUB1, BUB1B, BUB3, BUD23, BUD31, BYSL,
BZW1, BZW2, C18orf32, C19orf53, C1QBP, C8orf33, CAB39, CACYBP, CAD, CALB1, CALCOCO2, CALD1, CALM1, CALML5, CALR, CALU, CAMK1D, CAMK2D, CAMK2G, CAMKK2, CAMKMT, CAMSAP3, CAND1, CANX, CAPG,
CAPN1, CAPNS1, CAPRIN1, CAPZA1, CAPZA2, CAPZB, CARD10, CARM1, CAT, CAV1, CAVIN1, CAVIN3, CBL, CBLB, CBR1, CBR3, CBS, CBX3, CBX5, CCAR1, CCDC106, CCDC117, CCDC124, CCDC59, CCDC86,
CCDC88C, CCM2L, CCNB1, CCNC, CCND1, CCNT1, CCT2, CCT3, CCT4, CCT5, CCT6A, CCT7, CCT8, CD2AP, CD4, CD40, CD59, CDC16, CDC20, CDC23, CDC27, CDC37, CDC42, CDC5L, CDC73,
CDCA4, CDCP1, CDH1, CDIPT, CDK1, CDK11A, CDK11B, CDK12, CDK13, CDK18, CDK19, CDK2, CDK2AP1, CDK3, CDK4, CDK5, CDK5RAP2, CDK5RAP3, CDK6, CDK7, CDK9, CDKN1A, CDKN2A, CDKN2AIP, CDSN,
CELF1, CELF2, CENPA, CENPF, CENPV, CEP170, CEP250, CEP290, CERS1, CFAP410, CFL1, CFL2, CFTR, CGGBP1, CGN, CHCHD1, CHCHD2, CHCHD3, CHD1L, CHD3, CHD4, CHD7, CHD8, CHEK1, CHERP,
CHLSN, CHM, CHMP2A, CHMP4B, CHORDC1, CHTF18, CHTOP, CHUK, CIP2A, CIRBP, CITED1, CIZ1, CKAP4, CKAP5, CKB, CKM, CKMT1A, CLASP1, CLASP2, CLCC1, CLCF1, CLEC4M, CLIC1, CLINT1, CLNS1A,
CLP1, CLPB, CLPTM1, CLPX, CLTA, CLTB, CLTC, CLTCL1, CMAS, CMBL, CMSS1, CMYA5, CNBP, CNDP2, CNGA3, CNMD, CNN1, CNN3, CNOT1, CNOT10, CNOT12, CNOT3, CNOT6, CNP, CNTNAP2,
CNTRL, COA6, COASY, COBLL1, COIL, COL17A1, COL7A1, COL8A1, COLGALT1, COMT, COP1, COPA, COPB1, COPB2, COPE, COPG1, COPG2, COPRS, COPS3, COPS4, COPS5, COPS6, CORO1B, CORO1C, COXFA4,
CPA1, CPAP, CPD, CPLX1, CPNE1, CPNE3, CPNE8, CPOX, CPSF1, CPSF2, CPSF3, CPSF4, CPSF6, CPSF7, CPT1A, CRCP, CREBBP, CRISPLD2, CRK, CRKL, CRTC1, CRYAB, CRYBG1, CRYZ, CS,
CSDE1, CSE1L, CSK, CSN2, CSNK1A1, CSNK1A1L, CSNK2A1, CSNK2A2, CSNK2B, CSPP1, CSTA, CSTB, CSTF1, CSTF2, CSTF3, CTCF, CTNNA1, CTNNA2, CTNNAL1, CTNNB1, CTNND1, CTPS1, CTSA, CTSD, CTSG,
CTSH, CTSZ, CTTN, CUL1, CUL2, CUL3, CUL4A, CUL4B, CUL5, CUL9, CWC15, CWC27, CWF19L1, CWF19L2, CXCR4, CYB5R3, CYCS, CYFIP1, CYP2C8, CYP4Z2P, CYP51A1, DAGLB, DAP3, DAPK3, DARS1,
DARS2, DAZAP1, DBN1, DBR1, DBT, DCAF1, DCAF7, DCD, DCPH1, DCTN1, DCTN2, DCUN1D1, DCXR, DDA1, DDAH1, DDB1, DDB2, DDOST, DDR1, DDRGK1, DDX1, DDX17, DDX18, DDX19A, DDX19B,
DDX20, DDX21, DDX23, DDX24, DDX27, DDX28, DDX39A, DDX39B, DDX3X, DDX3Y, DDX41, DDX42, DDX46, DDX47, DDX5, DDX50, DDX54, DDX55, DDX56, DDX6, DECR1, DECR2, DEK, DENND3, DENND4A,
DEPDC7, DGAT2L7P, DGCR8, DGKE, DGKG, DGKH, DGKZ, DHCR24, DHCR7, DHRS2, DHRS7, DHRS7B, DHX15, DHX16, DHX29, DHX30, DHX36, DHX37, DHX38, DHX57, DHX8, DHX9, DIAPH1, DIAPH3, DIDO1,
DIS3, DIS3L2, DKC1, DLAT, DLD, DLGAP4, DLST, DMAP1, DMD, DNAAF4, DNAH1, DNAH2, DNAH3, DNAJA1, DNAJA2, DNAJA3, DNAJB1, DNAJB11, DNAJB12, DNAJB14, DNAJB2, DNAJB5, DNAJB6, DNAJC10, DNAJC13,
DNAJC2, DNAJC3, DNAJC7, DNAJC9, DNASE2, DNM1, DNM1L, DNM2, DNMT1, DNTTIP1, DOCK1, DOCK2, DOCK5, DOCK7, DOCK8, DOK1, DOK6, DOK7, DPF2, DPM1, DPP3, DPY30, DPYSL2, DR1, DRAP1,
DRC4, DRG1, DSC1, DSC2, DSG1, DSG4, DSP, DST, DTD1, DTYMK, DUS3L, DUT, DYNC1H1, DYNC1I2, DYNC1LI1, DYNC1LI2, DYNLL1, DYRK2, E2F1, EBNA1BP2, ECH1, ECPAS, ECT2, EDC4, EEA1,
EED, EEF1A1, EEF1A2, EEF1AKMT3, EEF1B2, EEF1D, EEF1E1, EEF1G, EEF2, EEFSEC, EFNB1, EFTUD2, EGFR, EHD1, EHD4, EHHADH, EHMT1, EIF2A, EIF2AK2, EIF2AK4, EIF2B3, EIF2B4, EIF2D, EIF2S1, EIF2S2,
EIF2S3, EIF3A, EIF3B, EIF3C, EIF3CL, EIF3D, EIF3E, EIF3F, EIF3G, EIF3H, EIF3I, EIF3K, EIF3L, EIF3M, EIF4A1, EIF4A2, EIF4A3, EIF4B, EIF4E, EIF4E2, EIF4EBP1, EIF4EBP3, EIF4ENIF1, EIF4G1, EIF4G2,
EIF4G3, EIF4H, EIF5A, EIF5A2, EIF5B, EIF6, ELAVL1, ELF1, ELF2, ELP1, EMD, EMG1, EML4, ENAH, ENO1, ENO2, ENO3, EP300, EP400, EPB41, EPB41L1, EPB41L2, EPB41L3, EPB41L5, EPDR1,
EPHA2, EPHA3, EPHB4, EPHX1, EPN1, EPPK1, EPRS1, EPS15, EPS15L1, EPS8L2, ERAL1, ERBB2, ERBIN, ERC2, ERCC1, ERCC6L, ERG, ERH, ERI1, ERLIN1, ERP44, ERRFI1, ESD, ESF1, ESR1,
ESR2, ESRP2, ESYT1, ESYT2, ETF1, ETFA, ETFBKMT, ETV6, EWSR1, EXOC1, EXOC2, EXOC3, EXOC4, EXOC5, EXOC7, EXOSC1, EXOSC10, EXOSC2, EXOSC3, EXOSC4, EXOSC5, EXOSC6, EXOSC7, EXOSC8, EXOSC9,
EZH2, EZR, F7, F8, FAAH, FABP5, FAF1, FAF2, FAHD1, FAM120A, FAM151B, FAM234A, FAM53C, FAM91A1, FANCC, FANCD2, FANCI, FANCM, FAR1, FARP1, FARSB, FASN, FASTKD2, FASTKD4, FAU,
FBL, FBP1, FBXO2, FBXO22, FBXO25, FBXO6, FCF1, FDFT1, FECH, FEN1, FER, FERMT1, FERMT2, FERMT3, FGFBP1, FGFR3, FH, FHL2, FHOD1, FIP1L1, FIS1, FKBP1A, FKBP4, FKBP5, FKBP8,
FLCN, FLG, FLG2, FLII, FLNA, FLNB, FLNC, FLOT1, FLOT2, FLYWCH2, FMR1, FN1, FNIP1, FNTA, FOLH1, FOXK1, FOXK2, FOXO3, FSCN1, FTO, FTSJ3, FUBP1, FUBP3, FUS, FXR1,
FXR2, FYCO1, FYTTD1, G3BP1, G3BP2, G6PD, GABARAP, GABARAPL1, GABARAPL2, GABRB1, GAK, GALK1, GANAB, GAPDH, GAR1, GARS1, GART, GATAD2A, GATAD2B, GCC2, GCDH, GCH1, GCN1, GDI1, GDI2,
GDPD1, GEMIN2, GEMIN4, GEMIN5, GEMIN6, GET3, GFAP, GGCT, GGH, GIGYF1, GIGYF2, GLA, GLO1, GLRX3, GLUD1, GLYR1, GM2A, GMDS, GMFB, GMPPA, GMPS, GNA14, GNAI1, GNAI2, GNAI3,
GNAS, GNB1, GNB1L, GNB2, GNB3, GNB4, GNL2, GNL3, GNPAT, GNS, GOLGA2, GOLGA3, GOLGA4, GOLGA7, GOLGB1, GOPC, GOT1, GOT2, GP1BB, GPAT4, GPATCH4, GPC4, GPC6, GPI, GPKOW,
GPN1, GPR37, GPRC5A, GPS1, GPS2, GRB10, GRB2, GRB7, GRPEL1, GRSF1, GRWD1, GSDME, GSK3A, GSK3B, GSN, GSPT1, GSTK1, GSTM1, GSTM3, GSTM5, GSTP1, GSTT1, GTF2B, GTF2E1, GTF2E2,
GTF2I, GTF3C1, GTF3C2, GTF3C3, GTF3C4, GTF3C5, GTPBP1, GTPBP10, GTPBP4, GUCY2F, GUF1, GUK1, GULP1, GVINP1, GYG1, GYS1, H1-0, H1-1, H1-10, H1-2, H1-3, H1-4, H1-5, H2AC1, H2AC13,
H2AC19, H2AC21, H2AC4, H2AC7, H2AJ, H2AX, H2AZ2, H2BC1, H2BC12L, H2BC13, H2BC15, H2BC17, H2BC21, H2BC7, H2BC9, H3-3A, H3-4, H3C2, H4C6, HACD3, HADH, HADHA, HADHB, HARS1, HARS2,
HAT1, HAUS1, HAUS2, HAUS7, HAX1, HBA2, HBE1, HBG1, HBG2, HBS1L, HBZ, HCFC1, HCFC2, HCLS1, HDAC1, HDAC10, HDAC2, HDAC3, HDAC4, HDAC6, HDAC7, HDHD5, HDLBP, HEATR1, HEATR4,
HEBP1, HEBP2, HECTD1, HELLS, HERC2, HERC5, HEXIM1, HEXIM2, HGS, HIC2, HIF1A, HIKESHI, HIP1, HIP1R, HIRA, HIRIP3, HK2, HKDC1, HLA-A, HLA-B, HLA-C, HLA-DRA, HLA-DRB1, HLA-DRB3, HLA-DRB4,
HLA-DRB5, HLTF, HM13, HMGA1, HMGA2, HMGB1, HMGB2, HMGB3, HNF1A, HNF4A, HNRNPA0, HNRNPA1, HNRNPA1L2, HNRNPA2B1, HNRNPA3, HNRNPAB, HNRNPC, HNRNPCL1, HNRNPD, HNRNPDL, HNRNPF, HNRNPH1, HNRNPH2, HNRNPH3, HNRNPK,
HNRNPL, HNRNPLL, HNRNPM, HNRNPR, HNRNPU, HNRNPUL1, HNRNPUL2, HP1BP3, HPRT1, HPSE, HR, HRNR, HS2ST1, HSCB, HSD17B10, HSD17B12, HSD17B4, HSD17B8, HSDL2, HSF1, HSP90AA1, HSP90AA2P, HSP90AB1, HSP90AB2P, HSP90B1,
HSPA12A, HSPA1B, HSPA1L, HSPA2, HSPA4, HSPA4L, HSPA5, HSPA6, HSPA7, HSPA9, HSPB1, HSPBP1, HSPD1, HSPE1, HSPH1, HTATSF1, HTR7, HTRA1, HTT, HUWE1, HYOU1, IARS1, IDH1, IDH2, IDS,
IFI16, IFT54, IGF2BP1, IGF2BP2, IGF2BP3, IGF2R, IGHG1, IGHG2, IGHM, IGKV1-5, IK, IKBKB, IKBKE, IKBKG, IKZF2, IL16, IL25, IL4R, ILF2, ILF3, ILK, IMMT, IMP3, IMPDH2, INA,
INPP4B, INPP5D, INPPL1, INSIG2, INTS1, INTS12, INTS13, INTS3, INTS6, INTS8, IPO5, IPO7, IPO8, IPO9, IQCB1, IQCE, IQGAP1, IQGAP2, IQGAP3, IQSEC1, IRAG1, IRAK1, IRAK2, IRGQ, IRS2,
IRS4, ISG15, ISG20L2, IST1, ISY1, ITCH, ITGA11, ITGA4, ITGA5, ITGB4, ITPK1, ITPR3, ITSN2, IVNS1ABP, JAK1, JAK2, JUN, JUP, KANK2, KANSL1, KARS1, KATNAL2, KBTBD3, KBTBD6, KCNAB1,
KCNAB2, KCND3, KCNH2, KCNQ4, KCTD12, KCTD3, KDM1A, KDM2B, KEAP1, KHDRBS1, KHSRP, KIDINS220, KIF11, KIF1B, KIF1C, KIF21A, KIF23, KIF25, KIF26A, KIF27, KIF2A, KIF2C, KIF3A, KIF4A, KIF5B,
KIFBP, KIFC1, KLB, KLC1, KLC2, KLC3, KLC4, KLF16, KLHDC2, KLHL12, KMT2D, KMT5C, KNDC1, KNL1, KPNA1, KPNA2, KPNB1, KRI1, KRT1, KRT10, KRT13, KRT14, KRT15, KRT16, KRT17,
KRT18, KRT19, KRT2, KRT24, KRT27, KRT3, KRT31, KRT32, KRT33B, KRT35, KRT4, KRT5, KRT6A, KRT6B, KRT6C, KRT7, KRT71, KRT73, KRT75, KRT76, KRT77, KRT78, KRT8, KRT80, KRT81,
KRT82, KRT85, KRT9, KSR1, KTI12, KTN1, KYAT3, KYNU, L1RE1, LACTB, LAD1, LALBA, LAMA5, LAMB1, LAMB2, LAMP2, LAMTOR1, LANCL1, LARP1, LARP1B, LARP4, LARP4B, LARS1, LAS1L, LBR,
LCK, LDHA, LDHAL6A, LDHB, LDLRAP1, LENG9, LEO1, LETM1, LETM2, LGALS1, LGALS3BP, LGALS7B, LGMN, LIG3, LIMA1, LIMK1, LIMS1, LIN28B, LIN7A, LIN7C, LLGL1, LLGL2, LLPH, LMAN1, LMAN2,
LMBR1, LMNA, LMNB1, LMO7, LONP1, LOX, LPCAT1, LPCAT2, LRFN4, LRP11, LRP1B, LRP4, LRPPRC, LRRC1, LRRC15, LRRC40, LRRC47, LRRC59, LRRFIP2, LRRK1, LRRK2, LRWD1, LSG1, LSM1, LSM12,
LSM14A, LSM14B, LSM2, LSM3, LSM4, LSM6, LSM7, LSR, LTN1, LTV1, LUC7L, LUC7L2, LUC7L3, LUZP1, LUZP2, LYAR, LYPLA1, LYPLA2, LYZ, M6PR, MACF1, MACROD1, MACROH2A1, MAD1L1, MAG,
MAGED1, MAGED2, MAGEE2, MAGOH, MAGT1, MAMDC2, MAP1A, MAP1B, MAP1LC3A, MAP1LC3B, MAP1S, MAP2K1, MAP2K2, MAP2K3, MAP2K4, MAP2K7, MAP3K1, MAP3K11, MAP3K14, MAP3K2, MAP3K3, MAP3K5, MAP3K7, MAP3K8, MAP4,
MAP4K4, MAP7, MAP7D1, MAPK1, MAPK14, MAPK8, MAPKAPK2, MAPRE1, MAPRE2, MAPT, MARCKS, MARCKSL1, MARK1, MARK2, MARK3, MARK4, MARS1, MAST2, MAST3, MAT2A, MATR3, MAX, MAZ, MBD3, MBNL1,
MBP, MCCC1, MCCC2, MCL1, MCM2, MCM3, MCM4, MCM5, MCM6, MCM7, MDH1, MDH2, MDM2, MDN1, ME2, MED1, MED12, MED12L, MED13, MED13L, MED14, MED15, MED16, MED17, MED20,
MED23, MED24, MED25, MED26, MED27, MED29, MED30, MED4, MED8, MED9, MELK, MEMO1, MEN1, MET, METTL1, METTL13, METTL16, METTL17, METTL21A, METTL21C, METTL22, MFAP4, MFGE8, MGME1, MGMT,
MICALL2, MICU1, MICU2, MIDEAS, MIF, MIPEP, MKI67, MKKS, MLEC, MLF2, MLH1, MLH3, MLKL, MLLT1, MME, MMP14, MMP2, MMRN1, MNDA, MOB1A, MOGS, MON2, MORF4L1, MORF4L2, MOV10,
MPDZ, MPG, MPHOSPH10, MPO, MPP2, MPRIP, MRE11, MRM1, MRPL11, MRPL12, MRPL15, MRPL16, MRPL17, MRPL18, MRPL19, MRPL21, MRPL22, MRPL38, MRPL4, MRPL40, MRPL41, MRPL43, MRPL44, MRPL45, MRPL46,
MRPL48, MRPL9, MRPS10, MRPS11, MRPS12, MRPS14, MRPS15, MRPS16, MRPS17, MRPS18B, MRPS18C, MRPS2, MRPS21, MRPS22, MRPS23, MRPS25, MRPS26, MRPS27, MRPS28, MRPS30, MRPS31, MRPS34, MRPS35, MRPS5, MRPS6,
MRPS7, MRPS9, MRTO4, MSH2, MSH3, MSH6, MSI2, MSR1, MST1R, MTA2, MTA3, MTAP, MTDH, MTFMT, MTHFD1, MTHFD1L, MTPN, MTR, MTREX, MTX1, MVP, MYBBP1A, MYC, MYCBP, MYCBP2,
MYH1, MYH10, MYH13, MYH14, MYH4, MYH7, MYH7B, MYH9, MYL12A, MYL12B, MYL6, MYL6B, MYLK2, MYO15B, MYO18A, MYO1A, MYO1B, MYO1C, MYO1D, MYO3B, MYO6, MYOCD, NAA10, NAA15, NAA38,
NACA, NACC1, NADK, NAP1L1, NAP1L4, NAPA, NARS1, NARS2, NASP, NAT10, NAV2, NBN, NBPF8, NBR1, NCAPD2, NCAPD3, NCAPG, NCAPH, NCBP1, NCBP2, NCCRP1, NCK1, NCK2, NCKAP1, NCLN,
NCOA3, NCOA5, NCOA7, NCOR1, NCOR2, NDC80, NDUFA10, NDUFA2, NDUFA9, NDUFB4, NDUFS1, NDUFS2, NDUFS3, NEBL, NECAP1, NECAP2, NEDD4, NEDD8, NEFH, NEFL, NEFM, NEK1, NEK9, NELFA, NELFB,
NELFCD, NELFE, NELL1, NEXN, NF1, NF2, NFAT5, NFATC2IP, NFIC, NFKB1, NFKB2, NFKBIA, NFKBIB, NFKBIE, NHERF1, NIBAN2, NIF3L1, NIP7, NIPBL, NIPSNAP1, NIPSNAP2, NKRF, NKTR, NLRP12, NLRX1,
NME1, NME2, NME4, NMT1, NNT, NOA1, NOB1, NOC2L, NOC3L, NOC4L, NOLC1, NOM1, NOMO1, NONO, NOP10, NOP14, NOP16, NOP2, NOP53, NOP56, NOP58, NOP9, NPEPPS, NPLOC4, NPM1,
NQO1, NQO2, NR2C2, NR2F2, NR2F6, NRF1, NRG1, NRIP1, NRXN3, NSDHL, NSF, NSMAF, NSRP1, NSUN2, NSUN4, NSUN5, NTPCR, NUAK1, NUCB2, NUCKS1, NUCLEOLIN, NUDC, NUDT1, NUDT16, NUDT16L1,
NUDT21, NUDT3, NUF2, NUFIP2, NUMA1, NUP107, NUP153, NUP155, NUP188, NUP205, NUP210, NUP214, NUP37, NUP88, NUP93, NUSAP1, NXF1, OAT, OBSL1, OCRL, OFD1, OGDH, OGT, OLA1, OPA1,
ORC2, ORC3, OSBPL3, OSBPL8, OTUB1, OXCT1, OXSR1, P4HA2, P4HB, PABIR2, PABPC1, PABPC1L, PABPC3, PABPC4, PABPC5, PABPN1, PACS1, PACSIN1, PACSIN2, PACSIN3, PAFAH1B1, PAFAH1B3, PAICS, PAIP2, PAK1,
PAK4, PAK5, PALM2AKAP2, PALS1, PAN2, PARD3, PARN, PARP1, PARP2, PARP4, PARVA, PARVB, PATL1, PATZ1, PAWR, PAXIP1, PBRM1, PBXIP1, PC, PCBD1, PCBP1, PCBP2, PCBP3, PCCA, PCCB,
PCF11, PCGF1, PCK2, PCM1, PCMT1, PCNA, PCNT, PCP4, PCP4L1, PDCD10, PDCD6, PDCD6IP, PDE4D, PDE4DIP, PDF, PDHA1, PDHB, PDIA3, PDIA4, PDIA5, PDIA6, PDLIM7, PDPK1, PDRG1, PDXK,
PDZD11, PDZD2, PEA15, PEBP1, PECR, PEF1, PEG10, PEG3, PELO, PELP1, PES1, PEX19, PFDN2, PFKFB2, PFKFB3, PFKL, PFKM, PFKP, PFN1, PFN2, PGAM1, PGAM2, PGAM5, PGD, PGGT1B,
PGK1, PGM2, PGRMC1, PGRMC2, PHB1, PHB2, PHC1, PHF3, PHF5A, PHGDH, PHKA2, PHKB, PHLDA1, PI4KA, PICALM, PIGK, PIK3C2A, PIK3R2, PIK3R4, PIKFYVE, PIM1, PIN1, PIP, PIP4K2A, PKLR,
PKM, PKN1, PKN2, PKP1, PKP2, PKP3, PLA1A, PLA2G7, PLCB3, PLCD3, PLCE1, PLEC, PLK1, PLOD1, PLOD3, PLRG1, PLS3, PMVK, PNKP, PNN, PNO1, PNP, PNPLA6, POF1B, POFUT2,
POGZ, POLB, POLD1, POLD2, POLD3, POLDIP2, POLDIP3, POLE, POLG, POLG2, POLR1A, POLR1B, POLR1C, POLR1D, POLR1E, POLR1F, POLR1G, POLR2A, POLR2B, POLR2C, POLR2D, POLR2E, POLR2H, POLR2I, POLR3A,
POLR3B, POLR3C, POLR3D, POLR3E, POLR3F, POLR3H, POLRMT, POM121, POP1, POP4, POP5, POTEH, POTEKP, POU2F1, PPA1, PPFIA1, PPIA, PPID, PPIG, PPIH, PPIL1, PPIL4, PPL, PPM1A, PPM1B,
PPM1D, PPP1CA, PPP1CB, PPP1CC, PPP1R10, PPP1R12A, PPP1R12B, PPP1R15A, PPP1R9B, PPP2CA, PPP2CB, PPP2R1A, PPP2R1B, PPP2R2B, PPP2R2D, PPP3CA, PPP3CB, PPP3R1, PPP4C, PPP5C, PPP6C, PPP6R3, PPRC1, PPT1, PRCC,
PRDX1, PRDX2, PRDX3, PRDX4, PRDX6, PREPL, PRH2, PRKAA1, PRKAA2, PRKAB1, PRKAB2, PRKACA, PRKAG1, PRKAG2, PRKAR1A, PRKAR1B, PRKAR2A, PRKAR2B, PRKCA, PRKCD, PRKCI, PRKCSH, PRKCZ, PRKDC, PRKG1,
PRKN, PRKRA, PRMT1, PRMT5, PROP1, PROSER2, PRP4K, PRPF19, PRPF3, PRPF31, PRPF38B, PRPF39, PRPF4, PRPF40A, PRPF6, PRPF8, PRPH, PRR14L, PRRC2A, PRRC2C, PRSS1, PRXL2A, PSD4, PSIP1, PSMA1,
PSMA2, PSMA3, PSMA4, PSMA5, PSMA6, PSMA7, PSMB1, PSMB2, PSMB3, PSMB4, PSMB5, PSMB6, PSMB7, PSMC1, PSMC2, PSMC3, PSMC4, PSMC5, PSMC6, PSMD1, PSMD11, PSMD12, PSMD13, PSMD2, PSMD3,
PSMD4, PSMD6, PSMD7, PSMD8, PSMD9, PSME3, PSME4, PSPC1, PSTPIP2, PTBP1, PTBP2, PTBP3, PTCD1, PTCD3, PTCH2, PTGES2, PTGES3, PTGR3, PTK2, PTK2B, PTOV1, PTPN1, PTPN11, PTPN13, PTPN14,
PTPN23, PTPRD, PTPRF, PTRH2, PTS, PUF60, PUM1, PUM2, PUM3, PURA, PURB, PUS1, PUS7, PUS7L, PWP1, PXN, PYCR1, PYCR2, PYCR3, PYGB, PYGL, QARS, QDPR, QKI, QPCT,
QPCTL, R3HCC1, RAB10, RAB11A, RAB11FIP1, RAB11FIP2, RAB11FIP5, RAB14, RAB15, RAB1A, RAB2A, RAB33B, RAB35, RAB39A, RAB3C, RAB3GAP2, RAB4A, RAB5B, RAB5C, RAB6A, RAB7A, RAB8A, RABEP1, RAC1, RAC2,
RACGAP1, RACK1, RAD18, RAD21, RAD23A, RAD23B, RAD50, RAD52, RAE1, RAF1, RAI14, RALY, RAMAC, RAN, RANBP1, RANBP2, RANBP6, RANBP9, RANGAP1, RAP1B, RAP2B, RAP2C, RARS1, RARS2, RASAL3,
RASSF1, RASSF5, RASSF8, RAVER1, RB1, RBBP4, RBBP5, RBBP6, RBBP7, RBM10, RBM12, RBM12B, RBM14, RBM15, RBM15B, RBM17, RBM19, RBM22, RBM25, RBM26, RBM27, RBM28, RBM3, RBM34, RBM39,
RBM4, RBM42, RBM43, RBM45, RBM47, RBM4B, RBM7, RBMS1, RBMX, RBMXL1, RBMXL2, RBSN, RBX1, RCBTB1, RCC1, RCC2, RCN1, RCN2, RCOR1, RCOR3, RDH11, RDH13, RDX, RECQL, RECQL4,
REEP1, REL, RELA, RELB, REPIN1, RFC1, RFC2, RFC3, RFC4, RFC5, RFX1, RFX5, RGS2, RGS3, RIF1, RIMS1, RIMS2, RIN2, RIN3, RING1, RIOK1, RIPK1, RIPK2, RIPK3, RMDN3,
RNASE3, RNASEH1, RNF130, RNF17, RNF2, RNF32-DT, RNH1, RNMT, RNPS1, RO60, ROBO2, ROCK1, ROCK2, RPA1, RPA2, RPA3, RPAP1, RPAP3, RPF2, RPL10, RPL10A, RPL10L, RPL11, RPL12, RPL13,
RPL13A, RPL13AP3, RPL14, RPL15, RPL17, RPL18, RPL18A, RPL19, RPL21, RPL22, RPL23, RPL23A, RPL24, RPL26, RPL26L1, RPL27, RPL27A, RPL28, RPL29, RPL3, RPL30, RPL31, RPL32, RPL34, RPL35,
RPL35A, RPL36, RPL36A, RPL36AL, RPL37, RPL37A, RPL38, RPL3L, RPL4, RPL5, RPL6, RPL7, RPL7A, RPL7L1, RPL8, RPLP0, RPLP0P6, RPLP1, RPLP2, RPN1, RPN2, RPP30, RPP38, RPS10, RPS10P5,
RPS11, RPS12, RPS13, RPS14, RPS15, RPS15A, RPS16, RPS17, RPS18, RPS19, RPS19BP1, RPS2, RPS20, RPS21, RPS23, RPS24, RPS25, RPS26, RPS26P11, RPS27, RPS27L, RPS28, RPS29, RPS3, RPS3A,
RPS4X, RPS4Y1, RPS4Y2, RPS5, RPS6, RPS6KA1, RPS6KA3, RPS6KA4, RPS6KA6, RPS6KB2, RPS7, RPS8, RPS9, RPSA, RPTN, RPUSD2, RPUSD3, RRBP1, RRP1, RRP12, RRP1B, RRS1, RSL1D1, RTCA, RTCB,
RTN4, RTRAF, RUVBL1, RUVBL2, RXRB, RYBP, S100A10, S100A11, S100A16, S100A2, S100A6, S100A7, S100A8, S100A9, SACK1F, SACK1H, SACM1L, SAFB, SAFB2, SAG, SAMHD1, SAMM50, SAP30, SAR1B, SARS1,
SART1, SART3, SATB1, SCAF11, SCAF4, SCAF8, SCAMP3, SCAP, SCCPDH, SCFD1, SCIN, SCN1A, SCO2, SCRIB, SCYL2, SDAD1, SDC3, SDCBP, SDF4, SDHA, SDHB, SDK1, SEC13, SEC16A, SEC22B,
SEC23A, SEC23B, SEC24A, SEC24B, SEC24C, SEC31A, SEC31B, SEC61A1, SEC61B, SEH1L, SEM1, SEMG2, SENP3, SEPTIN2, SEPTIN7, SEPTIN9, SERAC1, SERBP1, SERP1, SERPINB12, SERPINB13, SERPINB2, SERPINB3, SERPINB4, SERPINH1,
SERTAD4, SET, SETX, SF1, SF3A1, SF3A2, SF3A3, SF3B1, SF3B2, SF3B3, SF3B4, SF3B5, SFI1, SFN, SFPQ, SGO2, SGPL1, SGTA, SH3BGRL2, SHC1, SHMT1, SHMT2, SHOC2, SHROOM2, SHROOM3,
SIK2, SIK3, SIN3A, SIN3B, SIPA1L2, SKA1, SKA2, SKA3, SKIC3, SKIC8, SKP1, SLC12A3, SLC16A1, SLC1A3, SLC25A1, SLC25A10, SLC25A13, SLC25A22, SLC25A3, SLC25A4, SLC25A5, SLC25A6, SLC27A2, SLC2A1, SLC3A2,
SLC5A3, SLC7A5, SLC7A6, SLIRP, SLK, SLTM, SLX9, SMAD2, SMAD3, SMAD4, SMAD6, SMARCA2, SMARCA4, SMARCA5, SMARCAD1, SMARCAL1, SMARCB1, SMARCC1, SMARCC2, SMARCD1, SMARCE1, SMC1A, SMC2, SMC3, SMC4,
SMCHD1, SMN2, SMTN, SMU1, SMURF1, SMURF2, SNAP25, SNAPC4, SNAPIN, SNCA, SND1, SNRNP200, SNRNP27, SNRNP40, SNRNP70, SNRPA, SNRPA1, SNRPB, SNRPB2, SNRPC, SNRPD1, SNRPD2, SNRPD3, SNRPE, SNRPF,
SNRPG, SNU13, SNUPN, SNW1, SNX12, SNX2, SNX27, SNX3, SNX5, SNX9, SOD1, SON, SORT1, SOS1, SOX15, SOX9, SP1, SPAG5, SPATA24, SPATA31E1, SPATS2L, SPECC1, SPECC1L, SPEG, SPEN,
SPG7, SPI1, SPIN1, SPIN3, SPINDOC, SPOUT1, SPR, SPRR1A, SPRR1B, SPRTN, SPTAN1, SPTBN1, SPTBN2, SPTLC1, SPTLC2, SQOR, SQSTM1, SREK1, SRGAP2, SRI, SRM, SRP14, SRP19, SRP54, SRP68,
SRP72, SRP9, SRPK1, SRPK2, SRPRA, SRPRB, SRPX, SRRM1, SRRM2, SRRT, SRSF1, SRSF10, SRSF11, SRSF2, SRSF3, SRSF4, SRSF5, SRSF6, SRSF7, SRSF9, SSB, SSBP1, SSR1, SSR4, SSRP1,
SSUH2, ST13, STAB1, STAG1, STAG2, STAT1, STAT3, STAT5B, STAU1, STBD1, STIP1, STK10, STK24, STK3, STK31, STK33, STK38, STK38L, STK4, STMN1, STOM, STON2, STRAP, STRBP, STT3A,
STT3B, STUB1, STX1A, STXBP1, STXBP5, SUB1, SUCLA2, SUGP2, SUGT1, SUMO1, SUMO2, SUMO3, SUMO4, SUPT16H, SUPT4H1, SUPT5H, SUPV3L1, SURF4, SURF6, SUSD1, SVIL, SVOPL, SYCP2, SYK, SYMPK,
SYN1, SYN2, SYNCRIP, SYNE1, SYNGAP1, SYNPO, SYNPO2, TAB1, TAB2, TADA3, TAF1, TAF12, TAF15, TAF5L, TAF9, TAGLN2, TANC2, TANK, TAOK1, TAOK2, TARDBP, TARS1, TARS2, TBC1D1, TBC1D15,
TBC1D2B, TBC1D4, TBC1D8B, TBCD, TBK1, TBKBP1, TBL1XR1, TBL2, TCAP, TCEAL1, TCEANC2, TCERG1, TCOF1, TCP1, TDP1, TDRD5, TECR, TEFM, TENM3, TEX10, TF, TFAM, TFB2M, TFG, TFIP11,
TFPI, TFRC, TGM1, TGM2, TGM3, TGOLN2, THAP1, THAP11, THBS1, THEM6, THOC1, THOC2, THOC6, THRAP3, THUMPD1, THYN1, TIA1, TIAL1, TIAM1, TICAM2, TIMM13, TIMM44, TIMM50, TJP1, TJP2,
TKT, TLN1, TLN2, TLR4, TLR9, TM4SF1, TM9SF1, TM9SF4, TMC1, TMED1, TMED10, TMED2, TMED7, TMED9, TMEM109, TMEM160, TMEM161A, TMEM214, TMOD3, TMPO, TMT1A, TMX1, TNFAIP2, TNFRSF1A, TNFRSF1B,
TNIK, TNK1, TNK2, TNKS, TNPO1, TNPO2, TNRC6A, TNRC6B, TOE1, TOGARAM1, TOMM20, TOMM22, TOMM34, TOMM40, TOMM70, TOP1, TOP2A, TOP2B, TOPBP1, TOR1AIP1, TOX4, TP53, TP53BP1, TP53BP2, TPD52,
TPD52L1, TPI1, TPM1, TPM2, TPM3, TPM4, TPR, TPX2, TRA2A, TRA2B, TRADD, TRAF1, TRAF2, TRAF6, TRAFD1, TRAP1, TRIM11, TRIM21, TRIM24, TRIM25, TRIM28, TRIM29, TRIM41, TRIM45, TRIM56,
TRIP11, TRIP12, TRIP13, TRMT112, TRMT1L, TRMT2A, TRMT6, TRMT61A, TRMT61B, TRPV4, TRRAP, TRUB1, TSC1, TSC2, TSFM, TSG101, TSLIG2, TSLIG3A, TSLIG3B, TSLIG3C, TSN, TSR1, TSR2, TSSK6, TTBK2,
TTC1, TTC21B, TTC4, TTC9C, TTI1, TTK, TTLL12, TTN, TUBA1A, TUBA1B, TUBA1C, TUBA3C, TUBA3E, TUBA4A, TUBA4B, TUBA8, TUBAL3, TUBB, TUBB1, TUBB2A, TUBB2B, TUBB3, TUBB4A, TUBB4B, TUBB6,
TUBB8, TUBG1, TUBGCP2, TUBGCP3, TUBGCP4, TUFM, TUT4, TWF1, TWF2, TXN, TXNDC5, TYMS, U2AF1, U2AF2, U2SURP, UACA, UBA5, UBA52, UBAC2, UBAP2L, UBASH3B, UBB, UBC, UBD, UBE2D2,
UBE2K, UBE2L3, UBE2M, UBE2N, UBE2NL, UBE2O, UBE2Q1, UBE2S, UBE2V1, UBE3A, UBE3B, UBE3C, UBE4B, UBL4A, UBL5, UBN1, UBR3, UBR4, UBR5, UBTF, UCHL1, UCHL5, UCK2, UFL1, UGDH,
UGP2, UHRF1, ULK3, UMPS, UNC45A, UNC80, UNG, UPF1, UPF2, URI1, USO1, USP10, USP11, USP19, USP24, USP26, USP34, USP39, USP48, USP50, USP7, USP8, USP9X, UTP14A, UTP18,
UTP23, UTP3, UTRN, VAC14, VAMP2, VAMP7, VAMP8, VAPA, VARS1, VARS2, VASP, VAT1, VAV2, VAV3, VCAM1, VCL, VCP, VDAC1, VDAC2, VDAC3, VHL, VIM, VMAC, VPS13A, VPS13D,
VPS33A, VPS33B, VPS35, VPS36, VPS41, VPS45, VPS51, VRK1, VSIG8, VTA1, VTN, WAPL, WBP2, WBP4, WDFY3, WDR1, WDR11, WDR18, WDR26, WDR33, WDR36, WDR45B, WDR48, WDR5, WDR6,
WDR62, WDR77, WDR82, WEE1, WIZ, WNK4, WRNIP1, WWOX, WWP1, WWP2, XAB2, XDH, XPA, XPNPEP3, XPO1, XPO5, XPO6, XPOT, XRCC1, XRCC5, XRCC6, XRN2, XYLT1, YAE1, YARS1,
YARS2, YBEY, YBX1, YBX3, YEATS4, YES1, YIPF6, YLPM1, YME1L1, YTHDC2, YTHDF1, YTHDF2, YTHDF3, YWHAB, YWHAE, YWHAG, YWHAH, YWHAQ, YWHAZ, YY1, ZBTB1, ZBTB7C, ZC2HC1A, ZC3H11A, ZC3H14,
ZC3H15, ZC3H18, ZC3H4, ZC3HAV1, ZC3HAV1L, ZC3HC1, ZCCHC3, ZCCHC8, ZFP36L2, ZFP91, ZFR, ZMPSTE24, ZNF16, ZNF207, ZNF326, ZNF510, ZNF512B, ZNF638, ZNF787, ZNFX1, ZNHIT3, ZRANB2, ZSWIM9, ZYX

Gene list: HSPA8
heat shock 70kDa protein 8. This gene encodes a member of the heat shock protein 70 family, which contains both heat-inducible and constitutively expressed members. This protein belongs to the latter group, which are also referred to as heat-shock cognate proteins. It functions as a chaperone, and binds to nascent polypeptides to facilitate correct folding. It also functions as an ATPase in the disassembly of clathrin-coated vesicles during transport of membrane components through the cell. Alternatively spliced transcript variants encoding different isoforms have been found for this gene. [provided by RefSeq, Aug 2011] (NCBI Entrez Gene Database, 3312)
Link: http://www.ncbi.nlm.nih.gov/gene/3312
